Organism: Canis lupus familiaris
Source: Gene Ontology annotations
Aspect: biological process
Evidence codes: IEA electronic annotation

Genes annotated directly (1):
- ARRB2 (arrestin beta 2): involved in, IEA

Further genes annotated to more specific terms (35):
A0A8I3NJ68 CHRM1 CHRM2 CHRM3 CHRM4 CHRM5 CHRNA1 CHRNA10 CHRNA2 CHRNA3 CHRNA4 CHRNA5 CHRNA6 CHRNA7 CHRNA9 CHRNB1 CHRNB2 CHRNB3 CHRNB4 CHRND CHRNG GNA11 GNAQ HRH3 HRH4
LOC102154767 LY6E LY6G6D LY6H LYPD1 PRKCB PRR7 PSCA RELA RGS10

GO term: postsynaptic signal transduction
Signal transduction in which the initial step occurs in a postsynapse.
Identifier: GO:0098926
Synonyms: postsynaptic signaling pathway
Parent terms: is a signal transduction; part of synaptic signaling
Child terms with annotated genes: acetylcholine receptor signaling pathway (33); postsynapse to nucleus signaling pathway (2)
